ESYT3
Homo sapiens, miEAA, NPInter mature

microRNAs (6):
hsa-miR-134-5p, hsa-miR-216a-3p, hsa-miR-485-3p, hsa-miR-3681-3p, hsa-miR-6884-5p, hsa-miR-3118
